Gene set: L-Phenylalanine
Species: Homo sapiens
Database: Harmonizome dataset DrugBank Drug Targets
Description: The L-enantiomer of phenylalanine. (Chemical Entities of Biological Interest Ontology, CHEBI_17295)
Link: http://www.drugbank.ca/drugs/DB00120
Set type: drug
Association: protein-drug associations by manual literature curation
Measurement: association by literature curation

Genes (8):
PAH, FARSB, FARSA, FARS2, TH, TAT, SLC7A8, SLC16A10
